Disease: congenital secretory chloride diarrhea 1
Species: Homo sapiens
Database: Alliance of Genome Resources disease annotations
Description: A secretory diarrhea characterized by excretion of large amounts of watery stool containing high levels of chloride, resulting in dehydration, hypokalemia, and metabolic alkalosis that has material basis in homozygous mutation in the SLC26A3 gene on chromosome 7q22-q31.
Identifier: DOID:0060296
Synonyms: congenital chloride diarrhea; congenital chloride diarrhea, Finnish type; congenital chloride diarrhoea Finnish type; congenital chloridorrhea; congenital secretory chloride diarrhoea 1; congenital secretory diarrhoea, chloride type
Parent terms: is a secretory diarrhea; is a autosomal recessive disease; is a congenital diarrhea; is a inherited metabolic disorder
Evidence codes: IAGP association of genotype and phenotype; IEA electronic annotation

Associated genes (1):
- SLC26A3 (solute carrier family 26 member 3): implicated via orthology, IEA based on Slc26a3 (Mmu) | implicated, IAGP
